succinyl-CoA catabolic process
Saccharomyces cerevisiae S288C, Gene Ontology annotations

The chemical reactions and pathways resulting in the breakdown of succinyl-CoA.

Identifier: GO:1901289
Synonyms: succinyl-CoA breakdown; succinyl-CoA catabolism; succinyl-CoA degradation
Parent terms: is a succinyl-CoA metabolic process; is a sulfur compound catabolic process; is a purine-containing compound catabolic process; is a nucleoside phosphate catabolic process
Aspect: biological process
Evidence codes: NAS non-traceable author statement

Genes annotated directly (2):
- LSC2 (succinate--CoA ligase (GDP-forming) subunit beta): involved in, NAS PMID:9874242
- LSC1 (succinate--CoA ligase (GDP-forming) subunit alpha): involved in, NAS PMID:9874242

Complexes and other annotated entities (1):
- Mitochondrial succinyl-CoA synthetase complex: involved in, NAS PMID:9874242
